Organism: Macaca mulatta
Source: Gene Ontology annotations
Aspect: biological process
Evidence codes: IEA electronic annotation

Genes annotated directly (1):
- TM9SF2 (transmembrane 9 superfamily member 2): involved in, IEA

Further genes annotated to more specific terms (3):
TCF7L2, CTNNB1, PXYLP1

GO term: regulation of heparan sulfate proteoglycan biosynthetic process
Any process that modulates the rate, frequency or extent of heparan sulfate proteoglycan biosynthesis. Heparan sulfate proteoglycan biosynthetic processes are the chemical reactions and pathways resulting in the formation of the heparan sulfate proteoglycan, which consists of a core protein linked to a heparan sulfate glycosaminoglycan. The heparan sulfate chain is composed of the repeating disaccharide unit beta-(1,4)-N-acetyl-D-glucosamine-alpha-(1,4)-hexuronic acid.
Identifier: GO:0010908
Parent terms: is a regulation of protein O-linked glycosylation
Regulates: regulates heparan sulfate proteoglycan biosynthetic process
Child terms with annotated genes: positive regulation of heparan sulfate proteoglycan biosynthetic process (3)
